D-type glycerophospholipase activity
Canis lupus familiaris, Gene Ontology annotations

A glycerophospholipase activity that cleaves the second phosphodiester bond between the phosphate and phospholipid, releasing a phosphatidic acid.

Identifier: GO:0004630
Synonyms: D-type phospholipase activity; phospholipase D activity
Parent terms: is a glycerophospholipase activity; is a phosphoric diester hydrolase activity
Child terms with annotated genes: GPI anchor phospholipase D activity (1); cardiolipin phospholipase D activity (1); N-acylphosphatidylethanolamine-specific phospholipase D activity (1)
Aspect: molecular function
Evidence codes: IBA biological aspect of ancestor; IEA electronic annotation

Genes annotated directly (5):
- PLD2 (phospholipase D2): enables, IEA; IBA
- PLD6 (phospholipase D family member 6): enables, IEA
- ENPP2 (ectonucleotide pyrophosphatase/phosphodiesterase 2): enables, IEA
- PLD1 (phospholipase D1): enables, IEA; IBA
- GPLD1 (glycosylphosphatidylinositol specific phospholipase D1): enables, IEA

Further genes annotated to more specific terms (1):
- NAPEPLD (N-acyl phosphatidylethanolamine phospholipase D)
